# Dhx9 (DExH-box helicase 9)

Organism: Mus musculus
Source: ChIP-Atlas target genes
Method: ChIP-seq peaks within 5 kb of the transcription start site, averaged over public experiments; at most 1,000 genes are listed

Genes ranked by mean peak score (10):
Sfi1, Brox, Aida, Tcstv3, Tmem125, Cldn34d, Tmem267, Ulbp3, Duxf4, Cdh1
